# response to hypoxia (GO:0001666)

Organism: Homo sapiens
Source: miEAA, GO Annotations indirect mature

microRNAs (1154):
hsa-let-7a-2-3p, hsa-let-7a-5p, hsa-let-7b-5p, hsa-let-7c-3p, hsa-let-7c-5p, hsa-let-7d-5p, hsa-let-7e-5p, hsa-let-7f-5p, hsa-let-7g-3p, hsa-let-7g-5p, hsa-let-7i-3p, hsa-let-7i-5p, hsa-miR-1-3p, hsa-miR-1-5p, hsa-miR-100-5p, hsa-miR-101-3p, hsa-miR-101-5p, hsa-miR-103a-3p, hsa-miR-105-5p, hsa-miR-106a-3p, hsa-miR-106a-5p, hsa-miR-106b-3p, hsa-miR-106b-5p, hsa-miR-107, hsa-miR-10a-5p,
hsa-miR-10b-5p, hsa-miR-1185-5p, hsa-miR-1205, hsa-miR-1207-5p, hsa-miR-122-5p, hsa-miR-1226-3p, hsa-miR-1229-3p, hsa-miR-1233-5p, hsa-miR-1236-3p, hsa-miR-1237-3p, hsa-miR-1238-3p, hsa-miR-1238-5p, hsa-miR-124-3p, hsa-miR-1245a, hsa-miR-1245b-5p, hsa-miR-1248, hsa-miR-1251-5p, hsa-miR-1252-3p, hsa-miR-1253, hsa-miR-1255a, hsa-miR-1255b-5p, hsa-miR-125a-3p, hsa-miR-125a-5p, hsa-miR-125b-2-3p, hsa-miR-125b-5p,
hsa-miR-126-3p, hsa-miR-126-5p, hsa-miR-1260b, hsa-miR-1261, hsa-miR-1264, hsa-miR-1266-5p, hsa-miR-1270, hsa-miR-1271-3p, hsa-miR-1273h-5p, hsa-miR-1275, hsa-miR-1277-5p, hsa-miR-128-3p, hsa-miR-1285-3p, hsa-miR-1289, hsa-miR-129-5p, hsa-miR-1291, hsa-miR-1293, hsa-miR-1294, hsa-miR-1296-3p, hsa-miR-1297, hsa-miR-1298-5p, hsa-miR-1301-3p, hsa-miR-1304-3p, hsa-miR-1305, hsa-miR-130a-3p,
hsa-miR-130a-5p, hsa-miR-130b-3p, hsa-miR-130b-5p, hsa-miR-132-3p, hsa-miR-1321, hsa-miR-1322, hsa-miR-1323, hsa-miR-133a-3p, hsa-miR-133b, hsa-miR-134-3p, hsa-miR-134-5p, hsa-miR-1343-5p, hsa-miR-136-5p, hsa-miR-137-3p, hsa-miR-138-1-3p, hsa-miR-138-2-3p, hsa-miR-138-5p, hsa-miR-139-3p, hsa-miR-139-5p, hsa-miR-140-5p, hsa-miR-141-3p, hsa-miR-141-5p, hsa-miR-142-5p, hsa-miR-143-3p, hsa-miR-143-5p,
hsa-miR-144-3p, hsa-miR-144-5p, hsa-miR-145-3p, hsa-miR-145-5p, hsa-miR-1468-3p, hsa-miR-146a-3p, hsa-miR-146a-5p, hsa-miR-146b-3p, hsa-miR-1470, hsa-miR-147a, hsa-miR-148a-3p, hsa-miR-148b-3p, hsa-miR-149-3p, hsa-miR-149-5p, hsa-miR-150-5p, hsa-miR-151a-3p, hsa-miR-152-3p, hsa-miR-153-3p, hsa-miR-153-5p, hsa-miR-1537-3p, hsa-miR-154-3p, hsa-miR-154-5p, hsa-miR-155-5p, hsa-miR-15a-5p, hsa-miR-15b-3p,
hsa-miR-15b-5p, hsa-miR-16-1-3p, hsa-miR-16-2-3p, hsa-miR-16-5p, hsa-miR-17-5p, hsa-miR-181a-5p, hsa-miR-181b-5p, hsa-miR-181c-5p, hsa-miR-181d-5p, hsa-miR-182-5p, hsa-miR-1827, hsa-miR-183-5p, hsa-miR-184, hsa-miR-185-5p, hsa-miR-186-5p, hsa-miR-187-3p, hsa-miR-18a-3p, hsa-miR-18a-5p, hsa-miR-18b-3p, hsa-miR-18b-5p, hsa-miR-1909-3p, hsa-miR-190a-3p, hsa-miR-191-5p, hsa-miR-1910-3p, hsa-miR-1911-3p,
hsa-miR-1913, hsa-miR-1915-3p, hsa-miR-192-5p, hsa-miR-193a-3p, hsa-miR-193b-3p, hsa-miR-194-3p, hsa-miR-194-5p, hsa-miR-195-3p, hsa-miR-195-5p, hsa-miR-196a-3p, hsa-miR-196b-5p, hsa-miR-198, hsa-miR-199a-3p, hsa-miR-199a-5p, hsa-miR-199b-3p, hsa-miR-199b-5p, hsa-miR-19a-3p, hsa-miR-19b-3p, hsa-miR-200a-3p, hsa-miR-200b-3p, hsa-miR-200c-3p, hsa-miR-200c-5p, hsa-miR-202-3p, hsa-miR-203a-3p, hsa-miR-203a-5p,
hsa-miR-203b-3p, hsa-miR-204-5p, hsa-miR-205-3p, hsa-miR-205-5p, hsa-miR-206, hsa-miR-208a-5p, hsa-miR-208b-5p, hsa-miR-20a-3p, hsa-miR-20a-5p, hsa-miR-20b-5p, hsa-miR-21-5p, hsa-miR-210-3p, hsa-miR-211-3p, hsa-miR-211-5p, hsa-miR-2115-3p, hsa-miR-2115-5p, hsa-miR-215-5p, hsa-miR-216a-3p, hsa-miR-216b-5p, hsa-miR-217-5p, hsa-miR-218-5p, hsa-miR-219a-1-3p, hsa-miR-219b-3p, hsa-miR-22-3p, hsa-miR-221-3p,
hsa-miR-222-5p, hsa-miR-223-3p, hsa-miR-223-5p, hsa-miR-224-3p, hsa-miR-224-5p, hsa-miR-2276-5p, hsa-miR-2278, hsa-miR-2392, hsa-miR-23a-3p, hsa-miR-23a-5p, hsa-miR-23b-3p, hsa-miR-23b-5p, hsa-miR-23c, hsa-miR-24-1-5p, hsa-miR-24-2-5p, hsa-miR-24-3p, hsa-miR-2467-3p, hsa-miR-25-3p, hsa-miR-25-5p, hsa-miR-2681-5p, hsa-miR-2682-3p, hsa-miR-2682-5p, hsa-miR-26a-5p, hsa-miR-26b-5p, hsa-miR-27a-3p,
hsa-miR-27b-3p, hsa-miR-28-5p, hsa-miR-296-3p, hsa-miR-296-5p, hsa-miR-297, hsa-miR-299-3p, hsa-miR-299-5p, hsa-miR-29a-3p, hsa-miR-29b-1-5p, hsa-miR-29b-2-5p, hsa-miR-29b-3p, hsa-miR-29c-3p, hsa-miR-301a-3p, hsa-miR-301b-3p, hsa-miR-302a-3p, hsa-miR-302a-5p, hsa-miR-302b-3p, hsa-miR-302c-3p, hsa-miR-302c-5p, hsa-miR-302d-3p, hsa-miR-302e, hsa-miR-302f, hsa-miR-3064-5p, hsa-miR-3065-5p, hsa-miR-3074-3p,
hsa-miR-3074-5p, hsa-miR-30a-3p, hsa-miR-30a-5p, hsa-miR-30b-3p, hsa-miR-30c-1-3p, hsa-miR-30c-2-3p, hsa-miR-30c-5p, hsa-miR-30e-5p, hsa-miR-31-5p, hsa-miR-3116, hsa-miR-3118, hsa-miR-3121-3p, hsa-miR-3122, hsa-miR-3123, hsa-miR-3124-3p, hsa-miR-3125, hsa-miR-3126-5p, hsa-miR-3128, hsa-miR-3129-3p, hsa-miR-3129-5p, hsa-miR-3131, hsa-miR-3135b, hsa-miR-3139, hsa-miR-3140-3p, hsa-miR-3142,
hsa-miR-3143, hsa-miR-3148, hsa-miR-3149, hsa-miR-3150a-3p, hsa-miR-3150b-3p, hsa-miR-3151-5p, hsa-miR-3153, hsa-miR-3154, hsa-miR-3157-3p, hsa-miR-3160-3p, hsa-miR-3162-5p, hsa-miR-3163, hsa-miR-3173-3p, hsa-miR-3175, hsa-miR-3176, hsa-miR-3179, hsa-miR-3180, hsa-miR-3180-3p, hsa-miR-3182, hsa-miR-3183, hsa-miR-3184-5p, hsa-miR-3185, hsa-miR-3187-3p, hsa-miR-3187-5p, hsa-miR-3190-3p,
hsa-miR-3190-5p, hsa-miR-3192-5p, hsa-miR-3196, hsa-miR-3198, hsa-miR-32-3p, hsa-miR-32-5p, hsa-miR-3200-5p, hsa-miR-3201, hsa-miR-3202, hsa-miR-320a-3p, hsa-miR-320c, hsa-miR-323a-3p, hsa-miR-324-3p, hsa-miR-324-5p, hsa-miR-325, hsa-miR-328-5p, hsa-miR-329-3p, hsa-miR-329-5p, hsa-miR-330-3p, hsa-miR-331-3p, hsa-miR-335-3p, hsa-miR-335-5p, hsa-miR-338-3p, hsa-miR-338-5p, hsa-miR-339-5p,
hsa-miR-33a-3p, hsa-miR-33a-5p, hsa-miR-340-5p, hsa-miR-342-3p, hsa-miR-342-5p, hsa-miR-345-3p, hsa-miR-34a-3p, hsa-miR-34a-5p, hsa-miR-34b-3p, hsa-miR-34b-5p, hsa-miR-34c-5p, hsa-miR-3529-3p, hsa-miR-3605-5p, hsa-miR-3609, hsa-miR-361-5p, hsa-miR-3612, hsa-miR-3613-3p, hsa-miR-3613-5p, hsa-miR-3614-5p, hsa-miR-3616-3p, hsa-miR-3617-5p, hsa-miR-362-3p, hsa-miR-3622a-5p, hsa-miR-363-3p, hsa-miR-363-5p,
hsa-miR-3646, hsa-miR-3652, hsa-miR-3661, hsa-miR-3662, hsa-miR-3663-5p, hsa-miR-3664-3p, hsa-miR-3665, hsa-miR-3666, hsa-miR-3667-3p, hsa-miR-3667-5p, hsa-miR-3668, hsa-miR-367-3p, hsa-miR-3674, hsa-miR-3679-3p, hsa-miR-3679-5p, hsa-miR-3680-3p, hsa-miR-3680-5p, hsa-miR-3681-3p, hsa-miR-3686, hsa-miR-3689a-3p, hsa-miR-3689b-3p, hsa-miR-3689c, hsa-miR-369-3p, hsa-miR-3690, hsa-miR-3691-3p,
hsa-miR-370-3p, hsa-miR-371b-5p, hsa-miR-372-3p, hsa-miR-373-3p, hsa-miR-373-5p, hsa-miR-374a-3p, hsa-miR-374a-5p, hsa-miR-374b-3p, hsa-miR-374b-5p, hsa-miR-374c-5p, hsa-miR-375-3p, hsa-miR-376a-5p, hsa-miR-377-3p, hsa-miR-377-5p, hsa-miR-378a-3p, hsa-miR-378b, hsa-miR-378c, hsa-miR-378d, hsa-miR-378e, hsa-miR-378f, hsa-miR-378h, hsa-miR-378i, hsa-miR-378j, hsa-miR-379-3p, hsa-miR-380-3p,
hsa-miR-383-5p, hsa-miR-3911, hsa-miR-3913-5p, hsa-miR-3915, hsa-miR-3916, hsa-miR-3919, hsa-miR-3922-3p, hsa-miR-3922-5p, hsa-miR-3924, hsa-miR-3926, hsa-miR-3927-3p, hsa-miR-3927-5p, hsa-miR-3928-3p, hsa-miR-3929, hsa-miR-3934-5p, hsa-miR-3938, hsa-miR-3940-5p, hsa-miR-3941, hsa-miR-3943, hsa-miR-3973, hsa-miR-3978, hsa-miR-409-3p, hsa-miR-410-3p, hsa-miR-410-5p, hsa-miR-411-3p,
hsa-miR-421, hsa-miR-422a, hsa-miR-423-3p, hsa-miR-423-5p, hsa-miR-424-5p, hsa-miR-425-5p, hsa-miR-4251, hsa-miR-4252, hsa-miR-4257, hsa-miR-4262, hsa-miR-4263, hsa-miR-4264, hsa-miR-4267, hsa-miR-4268, hsa-miR-4269, hsa-miR-4270, hsa-miR-4272, hsa-miR-4275, hsa-miR-4276, hsa-miR-4277, hsa-miR-4278, hsa-miR-4282, hsa-miR-4284, hsa-miR-4287, hsa-miR-429,
hsa-miR-4290, hsa-miR-4292, hsa-miR-4294, hsa-miR-4295, hsa-miR-4300, hsa-miR-4302, hsa-miR-4306, hsa-miR-4309, hsa-miR-4311, hsa-miR-4316, hsa-miR-4319, hsa-miR-4320, hsa-miR-4323, hsa-miR-4324, hsa-miR-4328, hsa-miR-433-3p, hsa-miR-4418, hsa-miR-4421, hsa-miR-4422, hsa-miR-4428, hsa-miR-4430, hsa-miR-4433a-3p, hsa-miR-4433b-3p, hsa-miR-4434, hsa-miR-4435,
hsa-miR-4436b-3p, hsa-miR-4438, hsa-miR-4441, hsa-miR-4443, hsa-miR-4446-5p, hsa-miR-4447, hsa-miR-4448, hsa-miR-4450, hsa-miR-4451, hsa-miR-4456, hsa-miR-4457, hsa-miR-4458, hsa-miR-4463, hsa-miR-4464, hsa-miR-4465, hsa-miR-4467, hsa-miR-4468, hsa-miR-4469, hsa-miR-4470, hsa-miR-4472, hsa-miR-4478, hsa-miR-448, hsa-miR-4481, hsa-miR-4483, hsa-miR-4484,
hsa-miR-4487, hsa-miR-4491, hsa-miR-4495, hsa-miR-4497, hsa-miR-4499, hsa-miR-449a, hsa-miR-449b-5p, hsa-miR-449c-5p, hsa-miR-4500, hsa-miR-4505, hsa-miR-4507, hsa-miR-450a-1-3p, hsa-miR-4510, hsa-miR-4514, hsa-miR-4516, hsa-miR-4517, hsa-miR-4518, hsa-miR-4519, hsa-miR-451a, hsa-miR-451b, hsa-miR-452-5p, hsa-miR-4520-2-3p, hsa-miR-4520-3p, hsa-miR-4524a-5p, hsa-miR-4524b-5p,
hsa-miR-4525, hsa-miR-4528, hsa-miR-4529-3p, hsa-miR-4529-5p, hsa-miR-4531, hsa-miR-4534, hsa-miR-4537, hsa-miR-454-3p, hsa-miR-454-5p, hsa-miR-455-3p, hsa-miR-4632-5p, hsa-miR-4635, hsa-miR-4637, hsa-miR-4638-3p, hsa-miR-4639-3p, hsa-miR-4640-3p, hsa-miR-4641, hsa-miR-4643, hsa-miR-4644, hsa-miR-4645-5p, hsa-miR-4649-3p, hsa-miR-4651, hsa-miR-4652-3p, hsa-miR-4655-3p, hsa-miR-4655-5p,
hsa-miR-4657, hsa-miR-4658, hsa-miR-4659a-3p, hsa-miR-4659b-3p, hsa-miR-4660, hsa-miR-4662a-3p, hsa-miR-4662a-5p, hsa-miR-4664-5p, hsa-miR-4665-5p, hsa-miR-4666b, hsa-miR-4667-3p, hsa-miR-4668-5p, hsa-miR-4673, hsa-miR-4676-3p, hsa-miR-4677-3p, hsa-miR-4678, hsa-miR-4679, hsa-miR-4683, hsa-miR-4684-5p, hsa-miR-4685-3p, hsa-miR-4690-5p, hsa-miR-4691-5p, hsa-miR-4692, hsa-miR-4693-5p, hsa-miR-4694-3p,
hsa-miR-4695-3p, hsa-miR-4695-5p, hsa-miR-4696, hsa-miR-4698, hsa-miR-4700-5p, hsa-miR-4708-5p, hsa-miR-4709-3p, hsa-miR-4710, hsa-miR-4713-5p, hsa-miR-4716-3p, hsa-miR-4717-3p, hsa-miR-4719, hsa-miR-4722-3p, hsa-miR-4722-5p, hsa-miR-4723-3p, hsa-miR-4723-5p, hsa-miR-4724-3p, hsa-miR-4725-5p, hsa-miR-4726-3p, hsa-miR-4728-5p, hsa-miR-4732-3p, hsa-miR-4732-5p, hsa-miR-4733-5p, hsa-miR-4735-3p, hsa-miR-4735-5p,
hsa-miR-4736, hsa-miR-4739, hsa-miR-4742-3p, hsa-miR-4742-5p, hsa-miR-4745-5p, hsa-miR-4747-5p, hsa-miR-4748, hsa-miR-4749-3p, hsa-miR-4752, hsa-miR-4753-3p, hsa-miR-4753-5p, hsa-miR-4755-3p, hsa-miR-4755-5p, hsa-miR-4756-5p, hsa-miR-4758-3p, hsa-miR-4758-5p, hsa-miR-4760-5p, hsa-miR-4762-5p, hsa-miR-4763-3p, hsa-miR-4765, hsa-miR-4768-3p, hsa-miR-4768-5p, hsa-miR-4770, hsa-miR-4773, hsa-miR-4775,
hsa-miR-4778-3p, hsa-miR-4778-5p, hsa-miR-4781-3p, hsa-miR-4781-5p, hsa-miR-4783-5p, hsa-miR-4784, hsa-miR-4789-3p, hsa-miR-4789-5p, hsa-miR-4790-3p, hsa-miR-4791, hsa-miR-4793-3p, hsa-miR-4793-5p, hsa-miR-4795-5p, hsa-miR-4796-3p, hsa-miR-4797-3p, hsa-miR-4797-5p, hsa-miR-4798-3p, hsa-miR-4799-5p, hsa-miR-4802-3p, hsa-miR-4803, hsa-miR-483-3p, hsa-miR-483-5p, hsa-miR-484, hsa-miR-485-5p, hsa-miR-486-3p,
hsa-miR-487a-3p, hsa-miR-487b-3p, hsa-miR-489-3p, hsa-miR-491-5p, hsa-miR-493-3p, hsa-miR-493-5p, hsa-miR-494-3p, hsa-miR-494-5p, hsa-miR-495-3p, hsa-miR-497-3p, hsa-miR-497-5p, hsa-miR-498-5p, hsa-miR-5002-5p, hsa-miR-5003-5p, hsa-miR-5004-3p, hsa-miR-5006-3p, hsa-miR-5006-5p, hsa-miR-5008-5p, hsa-miR-5009-5p, hsa-miR-5010-5p, hsa-miR-5011-3p, hsa-miR-5011-5p, hsa-miR-503-5p, hsa-miR-504-3p, hsa-miR-504-5p,
hsa-miR-505-3p, hsa-miR-508-5p, hsa-miR-5088-3p, hsa-miR-5089-3p, hsa-miR-5089-5p, hsa-miR-509-3-5p, hsa-miR-509-5p, hsa-miR-5090, hsa-miR-5094, hsa-miR-510-3p, hsa-miR-510-5p, hsa-miR-511-3p, hsa-miR-512-3p, hsa-miR-512-5p, hsa-miR-513a-5p, hsa-miR-513b-5p, hsa-miR-514a-5p, hsa-miR-514b-5p, hsa-miR-515-5p, hsa-miR-516a-3p, hsa-miR-516b-3p, hsa-miR-517-5p, hsa-miR-5187-5p, hsa-miR-5189-5p, hsa-miR-518a-5p,
hsa-miR-5193, hsa-miR-5195-3p, hsa-miR-5196-5p, hsa-miR-519a-3p, hsa-miR-519b-3p, hsa-miR-519c-3p, hsa-miR-519d-3p, hsa-miR-519d-5p, hsa-miR-519e-5p, hsa-miR-520a-3p, hsa-miR-520b-3p, hsa-miR-520c-3p, hsa-miR-520d-3p, hsa-miR-520d-5p, hsa-miR-520e-3p, hsa-miR-520g-3p, hsa-miR-520h, hsa-miR-522-3p, hsa-miR-524-5p, hsa-miR-526b-3p, hsa-miR-526b-5p, hsa-miR-527, hsa-miR-539-5p, hsa-miR-543, hsa-miR-544a,
hsa-miR-548a-5p, hsa-miR-548aa, hsa-miR-548ab, hsa-miR-548ac, hsa-miR-548ad-5p, hsa-miR-548ae-3p, hsa-miR-548ae-5p, hsa-miR-548ah-3p, hsa-miR-548ah-5p, hsa-miR-548aj-3p, hsa-miR-548aj-5p, hsa-miR-548ak, hsa-miR-548am-3p, hsa-miR-548am-5p, hsa-miR-548an, hsa-miR-548ap-3p, hsa-miR-548ap-5p, hsa-miR-548aq-3p, hsa-miR-548aq-5p, hsa-miR-548ar-5p, hsa-miR-548as-3p, hsa-miR-548as-5p, hsa-miR-548at-3p, hsa-miR-548at-5p, hsa-miR-548au-3p,
hsa-miR-548au-5p, hsa-miR-548aw, hsa-miR-548ay-3p, hsa-miR-548ay-5p, hsa-miR-548az-5p, hsa-miR-548b-5p, hsa-miR-548bb-3p, hsa-miR-548bb-5p, hsa-miR-548c-3p, hsa-miR-548c-5p, hsa-miR-548d-3p, hsa-miR-548d-5p, hsa-miR-548e-5p, hsa-miR-548f-5p, hsa-miR-548g-5p, hsa-miR-548h-3p, hsa-miR-548h-5p, hsa-miR-548i, hsa-miR-548j-3p, hsa-miR-548j-5p, hsa-miR-548l, hsa-miR-548m, hsa-miR-548n, hsa-miR-548o-3p, hsa-miR-548o-5p,
hsa-miR-548s, hsa-miR-548t-3p, hsa-miR-548t-5p, hsa-miR-548w, hsa-miR-548x-3p, hsa-miR-548x-5p, hsa-miR-548y, hsa-miR-548z, hsa-miR-550a-3-5p, hsa-miR-550a-3p, hsa-miR-550a-5p, hsa-miR-550b-2-5p, hsa-miR-550b-3p, hsa-miR-551b-5p, hsa-miR-555, hsa-miR-556-5p, hsa-miR-5571-5p, hsa-miR-558, hsa-miR-5580-3p, hsa-miR-5580-5p, hsa-miR-5582-3p, hsa-miR-5583-5p, hsa-miR-5584-5p, hsa-miR-5586-3p, hsa-miR-559,
hsa-miR-5590-3p, hsa-miR-5591-3p, hsa-miR-5591-5p, hsa-miR-561-3p, hsa-miR-562, hsa-miR-567, hsa-miR-568, hsa-miR-5680, hsa-miR-5681a, hsa-miR-5681b, hsa-miR-5682, hsa-miR-5688, hsa-miR-5690, hsa-miR-5692a, hsa-miR-5692b, hsa-miR-5692c, hsa-miR-5693, hsa-miR-5694, hsa-miR-5695, hsa-miR-5697, hsa-miR-5698, hsa-miR-5699-3p, hsa-miR-5701, hsa-miR-5703, hsa-miR-571,
hsa-miR-574-3p, hsa-miR-574-5p, hsa-miR-576-3p, hsa-miR-576-5p, hsa-miR-577, hsa-miR-578, hsa-miR-5787, hsa-miR-582-5p, hsa-miR-584-3p, hsa-miR-589-3p, hsa-miR-590-3p, hsa-miR-590-5p, hsa-miR-595, hsa-miR-598-5p, hsa-miR-600, hsa-miR-601, hsa-miR-603, hsa-miR-605-5p, hsa-miR-607, hsa-miR-6072, hsa-miR-6073, hsa-miR-6076, hsa-miR-608, hsa-miR-6081, hsa-miR-6083,
hsa-miR-6086, hsa-miR-6088, hsa-miR-6089, hsa-miR-609, hsa-miR-6090, hsa-miR-611, hsa-miR-612, hsa-miR-6124, hsa-miR-6125, hsa-miR-6126, hsa-miR-6127, hsa-miR-6129, hsa-miR-613, hsa-miR-6130, hsa-miR-6132, hsa-miR-6133, hsa-miR-615-3p, hsa-miR-616-3p, hsa-miR-616-5p, hsa-miR-6165, hsa-miR-619-3p, hsa-miR-619-5p, hsa-miR-620, hsa-miR-622, hsa-miR-623,
hsa-miR-625-3p, hsa-miR-625-5p, hsa-miR-627-3p, hsa-miR-628-3p, hsa-miR-629-3p, hsa-miR-631, hsa-miR-641, hsa-miR-642a-5p, hsa-miR-644a, hsa-miR-646, hsa-miR-648, hsa-miR-649, hsa-miR-6499-3p, hsa-miR-650, hsa-miR-6500-3p, hsa-miR-6501-3p, hsa-miR-6504-3p, hsa-miR-6504-5p, hsa-miR-6506-5p, hsa-miR-6507-3p, hsa-miR-651-3p, hsa-miR-6511a-3p, hsa-miR-6511a-5p, hsa-miR-6511b-3p, hsa-miR-6512-3p,
hsa-miR-6512-5p, hsa-miR-6513-5p, hsa-miR-6514-5p, hsa-miR-6515-3p, hsa-miR-6516-5p, hsa-miR-652-3p, hsa-miR-655-3p, hsa-miR-655-5p, hsa-miR-656-3p, hsa-miR-657, hsa-miR-658, hsa-miR-659-3p, hsa-miR-660-3p, hsa-miR-660-5p, hsa-miR-661, hsa-miR-663a, hsa-miR-665, hsa-miR-670-3p, hsa-miR-670-5p, hsa-miR-671-5p, hsa-miR-6715a-3p, hsa-miR-6715b-3p, hsa-miR-6715b-5p, hsa-miR-6720-5p, hsa-miR-6721-5p,
hsa-miR-6722-3p, hsa-miR-6722-5p, hsa-miR-6726-5p, hsa-miR-6727-3p, hsa-miR-6729-3p, hsa-miR-6731-3p, hsa-miR-6731-5p, hsa-miR-6732-5p, hsa-miR-6733-3p, hsa-miR-6733-5p, hsa-miR-6734-3p, hsa-miR-6735-5p, hsa-miR-6736-3p, hsa-miR-6737-5p, hsa-miR-6739-5p, hsa-miR-6742-5p, hsa-miR-6745, hsa-miR-6747-3p, hsa-miR-6747-5p, hsa-miR-6748-3p, hsa-miR-6748-5p, hsa-miR-6749-3p, hsa-miR-675-3p, hsa-miR-6750-5p, hsa-miR-6752-3p,
hsa-miR-6753-5p, hsa-miR-6754-5p, hsa-miR-6755-3p, hsa-miR-6755-5p, hsa-miR-6756-5p, hsa-miR-6758-5p, hsa-miR-6759-5p, hsa-miR-676-5p, hsa-miR-6760-5p, hsa-miR-6763-3p, hsa-miR-6763-5p, hsa-miR-6764-5p, hsa-miR-6766-5p, hsa-miR-6768-3p, hsa-miR-6768-5p, hsa-miR-6769a-3p, hsa-miR-6769a-5p, hsa-miR-6769b-3p, hsa-miR-6769b-5p, hsa-miR-6770-5p, hsa-miR-6771-3p, hsa-miR-6775-3p, hsa-miR-6775-5p, hsa-miR-6777-5p, hsa-miR-6778-3p,
hsa-miR-6778-5p, hsa-miR-6779-5p, hsa-miR-6780a-3p, hsa-miR-6780a-5p, hsa-miR-6781-3p, hsa-miR-6784-3p, hsa-miR-6785-5p, hsa-miR-6788-5p, hsa-miR-6789-5p, hsa-miR-6790-5p, hsa-miR-6791-3p, hsa-miR-6791-5p, hsa-miR-6792-3p, hsa-miR-6793-5p, hsa-miR-6794-5p, hsa-miR-6795-5p, hsa-miR-6796-5p, hsa-miR-6797-3p, hsa-miR-6798-3p, hsa-miR-6799-5p, hsa-miR-6802-3p, hsa-miR-6803-3p, hsa-miR-6804-3p, hsa-miR-6805-5p, hsa-miR-6806-5p,
hsa-miR-6807-3p, hsa-miR-6807-5p, hsa-miR-6808-5p, hsa-miR-6809-3p, hsa-miR-6812-3p, hsa-miR-6812-5p, hsa-miR-6815-3p, hsa-miR-6816-5p, hsa-miR-6817-3p, hsa-miR-6818-5p, hsa-miR-6819-3p, hsa-miR-6819-5p, hsa-miR-6822-5p, hsa-miR-6824-5p, hsa-miR-6825-5p, hsa-miR-6826-3p, hsa-miR-6827-5p, hsa-miR-6829-3p, hsa-miR-6831-5p, hsa-miR-6832-3p, hsa-miR-6832-5p, hsa-miR-6833-3p, hsa-miR-6833-5p, hsa-miR-6834-5p, hsa-miR-6835-3p,
hsa-miR-6835-5p, hsa-miR-6836-3p, hsa-miR-6836-5p, hsa-miR-6838-5p, hsa-miR-6839-5p, hsa-miR-6840-3p, hsa-miR-6841-5p, hsa-miR-6842-3p, hsa-miR-6846-3p, hsa-miR-6849-3p, hsa-miR-6853-3p, hsa-miR-6856-5p, hsa-miR-6857-5p, hsa-miR-6859-5p, hsa-miR-6860, hsa-miR-6862-3p, hsa-miR-6864-5p, hsa-miR-6867-3p, hsa-miR-6867-5p, hsa-miR-6868-3p, hsa-miR-6870-3p, hsa-miR-6870-5p, hsa-miR-6871-3p, hsa-miR-6871-5p, hsa-miR-6873-3p,
hsa-miR-6873-5p, hsa-miR-6875-3p, hsa-miR-6875-5p, hsa-miR-6877-3p, hsa-miR-6878-5p, hsa-miR-6879-5p, hsa-miR-6880-5p, hsa-miR-6882-3p, hsa-miR-6882-5p, hsa-miR-6883-5p, hsa-miR-6884-5p, hsa-miR-6885-3p, hsa-miR-6885-5p, hsa-miR-6886-5p, hsa-miR-6887-5p, hsa-miR-6889-3p, hsa-miR-6889-5p, hsa-miR-6891-3p, hsa-miR-6891-5p, hsa-miR-6892-3p, hsa-miR-6893-5p, hsa-miR-7-1-3p, hsa-miR-7-2-3p, hsa-miR-7-5p, hsa-miR-708-5p,
hsa-miR-7106-3p, hsa-miR-7106-5p, hsa-miR-7108-3p, hsa-miR-7109-5p, hsa-miR-7110-3p, hsa-miR-7111-5p, hsa-miR-7113-3p, hsa-miR-7113-5p, hsa-miR-7150, hsa-miR-7151-3p, hsa-miR-7152-3p, hsa-miR-7152-5p, hsa-miR-7154-3p, hsa-miR-7154-5p, hsa-miR-7155-5p, hsa-miR-7159-5p, hsa-miR-7160-5p, hsa-miR-7162-5p, hsa-miR-718, hsa-miR-744-5p, hsa-miR-7515, hsa-miR-759, hsa-miR-765, hsa-miR-766-3p, hsa-miR-766-5p,
hsa-miR-767-5p, hsa-miR-769-5p, hsa-miR-7703, hsa-miR-7843-5p, hsa-miR-7844-5p, hsa-miR-7845-5p, hsa-miR-7847-3p, hsa-miR-7850-5p, hsa-miR-7853-5p, hsa-miR-7855-5p, hsa-miR-7977, hsa-miR-802, hsa-miR-8055, hsa-miR-8058, hsa-miR-8061, hsa-miR-8062, hsa-miR-8063, hsa-miR-8064, hsa-miR-8076, hsa-miR-8079, hsa-miR-8082, hsa-miR-8084, hsa-miR-8085, hsa-miR-8485, hsa-miR-873-5p,
hsa-miR-874-3p, hsa-miR-877-3p, hsa-miR-885-3p, hsa-miR-887-5p, hsa-miR-888-5p, hsa-miR-889-3p, hsa-miR-892c-3p, hsa-miR-9-3p, hsa-miR-9-5p, hsa-miR-920, hsa-miR-92a-2-5p, hsa-miR-92a-3p, hsa-miR-92b-3p, hsa-miR-93-3p, hsa-miR-93-5p, hsa-miR-933, hsa-miR-935, hsa-miR-936, hsa-miR-937-3p, hsa-miR-939-3p, hsa-miR-939-5p, hsa-miR-940, hsa-miR-942-3p, hsa-miR-942-5p, hsa-miR-943,
hsa-miR-95-5p, hsa-miR-9500, hsa-miR-96-5p, hsa-miR-98-5p
